Organism: Homo sapiens
Source: ChEA3 tissue library, ovary
Content: genes co-expressed with the factor in samples of this tissue

Co-expressed genes (300):
TVP23A, ADGRD2, RP11-589F4.2, CTB-134H23.3, USP8, CH17-39B16.5, AC005102.1, GRIK1, OR7E163P, AC016561.1, MTND4P14, TRPM4, POGLUT2P1, NFYAP1, RP11-337A23.5, RP11-536P16.5, RP3-407E4.4, RP11-583F2.1, TEX13A, RP11-629O19.1, CRYZP2, TMIGD2, AC002075.3, RP11-66N5.2, CCDC163,
MS4A6E, CTD-3107M8.1, MARK2P13, RP11-360K13.2, RP11-728L1.1, RP11-286B5.1, RP11-618I10.2, PRPF38AP2, HMGB1P1, PRLHR, FNTAP1, MRRFP1, RP11-621H8.2, EIF4A2P1, KCNIP2, ENPP7P8, RP3-476K8.4, NRBF2P4, KB-1980E6.2, RP11-123K3.4, IQCF2, ZNF329, CCL17, HNRNPA1P17, UBE2Q2P16,
MROH7, WDR27, RP11-1134I14.2, SLC17A8, RP11-216N14.7, CTD-2228K2.1, RP3-509I19.1, TRIM31, USP8P1, PEX5, HEPACAM2, CLK2P1, ESRRAP1, LUZP2, EEF1DP7, HMGB3P4, IQSEC2, OR51V1, KRTAP5-11, LIAS, SLC47A1P1, ETFB, RP1-217P22.2, TBCAP1, LEP,
KCTD18, MTCO3P21, TCEA1P4, GNGT1, RP11-214K3.5, OSTCP5, RP11-254B13.4, RNF222, AC006033.22, RP11-795F19.5, KRTAP5-1, VWC2, RPL3P6, TPH2, HNRNPUP1, PRSS55, GYG2P1, COL28A1, FAM161B, DPY19L1P1, MED28P7, RP11-792A8.1, METTL22, RP11-47F1.1, GTF2IP8,
RP11-510I21.1, ZACN, FARP2, AP3B2, RP11-88E18.1, CABYR, CALM2P3, IAPP, GLB1L3, DSC2, SLC35G5, HRC, DNAJC17, ODAPH, ZBTB8A, OR5P2, ATP1B4, RP11-598D12.1, STKLD1, RP11-358L22.2, AC068522.4, RP11-809N15.3, TMEM234, ZNF480, HTN3,
RP3-406A7.5, STX6, NKAP, AC092641.2, NIBAN3, LRP8, PIPSL, HNRNPKP5, ZNF230, TRIM60P19, ZNF397, SLFN12L, PFN1P8, AC005822.1, RNF217, THSD7A, ZNF487, OLFML2B, RP11-648O15.1, CCR4, PRDM7, NENFP1, PDCD6IPP2, AL049794.1, ACOXL,
RAB40AL, CYB5R5, RP11-723O4.6, RNF20, HSP90AB7P, SNTG1, RP11-317B17.4, ACRV1, ZNF670-ZNF695, OSTCP6, RP11-307A17.2, PLCD4, PLA2G4C, HSPE1P10, RAC1P1, HTR7P1, TBC1D3JP, RP11-74K11.1, C12orf60, SHOX, SPATA31G1, SOX30, NLRP8, MYLK3, SPATA6L,
LA16C-431H6.6, B3GNT6, GPR78, RP11-401E9.3, MRPS33, ANXA13, ATP8A2P3, ACTN4P1, LRRN4CL, PKP1, SCN3A, HIF3A, UNC45A, ADAM32, SPMIP8, UBE2Q2P2, GAPDHP32, GUSBP2, NDUFB5P1, BPTF, RPS7P7, MPHOSPH9, DYDC2, FTO, TMEM236,
CD200R1L, RP11-82O19.2, LTV1P1, PDE6A, GPR26, TRIM15, AC016549.1, TMPRSS11BNL, ATXN2L, AC005251.3, DRC3, MSH5, WI2-89927D4.1, FFAR4, MTND5P28, RP11-2H8.4, PRKAR1AP1, CDRT15P5, UBE2Q2P10, DQX1, CR1, DZANK1, SEC16B, ANGPTL8, PHKA1P1,
ZNF785, CTAGE9, IGHV3-35, ENO1P1, KRT17P4, MAGEC1, PLEKHG6, ACAD8, DMD, EEF1DP3, USP33, ODF2L, TCTN1, SH2D3A, RP11-331G2.6, RHD, CLHC1, RP11-562I5.1, LRRC37A9P, ZNF101P2, INMT, CCDC162P, CLN3, PCDHGB6, CTD-2012J19.1,
SMIM8, ZNF157, SCGB3A2, DUSP19, ZNF611, METTL2B, RP11-820K3.3, KCNK6, SDCBPP1, KIAA2012, SLC5A9, ALG11, DRC1, RP11-687F6.4, MTCO1P24, FTH1P12, NSRP1, CCDC90B, RP5-1121H13.1, RASGRP3, DTD2, PTPRZ1, ALG14, FAM90A8, FAM90A18,
FAM90A19, FAM90A3, RP1-101G11.2, RP11-351I21.6, RGL3, FAM90A14, MAP7, CKAP2P1, C4orf36, POM121L4P, CEP95, RP11-690C23.5, FAM90A9, ALDH3A1, FAM90A5, FAM90A16, FRG2, RP11-624J6.2, RPL23AP87, CHRND, KPNA5, FAM90A4P, ZNF726, ARL11, LILRA5

Transcription factor: ZNF169 (zinc finger protein 169)
